Relations of Homo sapiens POU6F2 in MSigDB transcription factor motif sets, through Pathway Commons

POU6F2 has its expression controlled by CRX; ELF2; FOXO4; GATA4; STAT5A.